# PMC9381113-mcr-21-0477 Supplementary File 6 supps6.xlsx-Sheet1-DOWN

Organism: Homo sapiens
Source: Enrichr library Rummagene signatures
Set type: gene sets mined from supplementary tables of open-access papers
Resource: https://rummagene.com/

Labelled down (121):
- ABCB6 (ATP binding cassette subfamily B member 6 (LAN blood group))
- ACTA2 (actin alpha 2, smooth muscle)
- AEN (apoptosis enhancing nuclease)
- AMZ2 (archaelysin family metallopeptidase 2)
- APOD (apolipoprotein D)
- ARAP1 (ArfGAP with RhoGAP domain, ankyrin repeat and PH domain 1)
- ASTN2 (astrotactin 2)
- BAX (BCL2 associated X, apoptosis regulator)
- BBC3 (BCL2 binding component 3)
- BCL2L1 (BCL2 like 1)
- BLCAP (BLCAP apoptosis inducing factor)
- BLOC1S2 (biogenesis of lysosomal organelles complex 1 subunit 2)
- BTG1 (BTG anti-proliferation factor 1)
- CCDC90B (coiled-coil domain containing 90B)
- CDIP1 (cell death inducing p53 target 1)
- CDKN1A (cyclin dependent kinase inhibitor 1A)
- CEL (carboxyl ester lipase)
- CLP1 (cleavage factor polyribonucleotide kinase subunit 1)
- COL7A1 (collagen type VII alpha 1 chain)
- CPSF4 (cleavage and polyadenylation specific factor 4)
- CYSRT1 (cysteine rich tail 1)
- DDB2 (damage specific DNA binding protein 2)
- DGKA (diacylglycerol kinase alpha)
- DHRS3 (dehydrogenase/reductase 3)
- DNAI3 (dynein axonemal intermediate chain 3)
- DNAJB5 (DnaJ heat shock protein family (Hsp40) member B5)
- DUSP14 (dual specificity phosphatase 14)
- EFCAB10 (EF-hand calcium binding domain 10)
- EFNB1 (ephrin B1)
- EI24 (EI24 autophagy associated transmembrane protein)
- EID2B (EP300 interacting inhibitor of differentiation 2B)
- EML2 (EMAP like 2)
- EPS8L2 (EPS8 signaling adaptor L2)
- FBN2 (fibrillin 2)
- FDXR (ferredoxin reductase)
- GABARAPL2 (GABA type A receptor associated protein like 2)
- GDF15 (growth differentiation factor 15)
- GPC1 (glypican 1)
- GPR87 (G protein-coupled receptor 87)
- GPX1 (glutathione peroxidase 1)
- GRHL3 (grainyhead like transcription factor 3)
- GSS (glutathione synthetase)
- HES1 (hes family bHLH transcription factor 1)
- HEXIM1 (HEXIM P-TEFb complex subunit 1)
- HRAS (HRas proto-oncogene, GTPase)
- IER5 (immediate early response 5)
- IGDCC4 (immunoglobulin superfamily DCC subclass member 4)
- IGFBP7 (insulin like growth factor binding protein 7)
- ISCU (iron-sulfur cluster assembly enzyme)
- ISYNA1 (inositol-3-phosphate synthase 1)
- ITGA3 (integrin subunit alpha 3)
- ITPKC (inositol-trisphosphate 3-kinase C)
- KCNN4 (potassium calcium-activated channel subfamily N member 4)
- KLHDC7A (kelch domain containing 7A)
- KRT15 (keratin 15)
- KRT8 (keratin 8)
- LRPAP1 (LDL receptor related protein associated protein 1)
- MAP3K12 (mitogen-activated protein kinase kinase kinase 12)
- MFGE8 (milk fat globule EGF and factor V/VIII domain containing)
- MLF2 (myeloid leukemia factor 2)
- MUC2 (mucin 2, oligomeric mucus/gel-forming)
- NADSYN1 (NAD synthetase 1)
- NDUFV3 (NADH:ubiquinone oxidoreductase subunit V3)
- NHLH2 (nescient helix-loop-helix 2)
- NINJ1 (ninjurin 1)
- NKAIN4 (sodium/potassium transporting ATPase interacting 4)
- NTPCR (nucleoside-triphosphatase, cancer-related)
- NUPR1 (nuclear protein 1, transcriptional regulator)
- OBSL1 (obscurin like cytoskeletal adaptor 1)
- ORAI3 (ORAI calcium release-activated calcium modulator 3)
- PADI4 (peptidyl arginine deiminase 4)
- PARD6G (par-6 family cell polarity regulator gamma)
- PCNA (proliferating cell nuclear antigen)
- PDE4C (phosphodiesterase 4C)
- PHLDA3 (pleckstrin homology like domain family A member 3)
- PHPT1 (phosphohistidine phosphatase 1)
- PIDD1 (p53-induced death domain protein 1)
- PLXNB2 (plexin B2)
- POLR2H (RNA polymerase II, I and III subunit H)
- POU3F1 (POU class 3 homeobox 1)
- PPP1R3C (protein phosphatase 1 regulatory subunit 3C)
- PRKAB1 (protein kinase AMP-activated non-catalytic subunit beta 1)
- PRKD2 (protein kinase D2)
- PRRG2 (proline rich and Gla domain 2)
- RABGGTA (Rab geranylgeranyltransferase subunit alpha)
- RAD51C (RAD51 paralog C)
- RGMA (repulsive guidance molecule BMP co-receptor a)
- RIN1 (Ras and Rab interactor 1)
- RPS19 (ribosomal protein S19)
- RPS27L (ribosomal protein S27 like)
- RRAD (RRAD, Ras related glycolysis inhibitor and calcium channel regulator)
- S100A2 (S100 calcium binding protein A2)
- SAC3D1 (SAC3 domain containing 1)
- SEMA3B (semaphorin 3B)
- SERTAD1 (SERTA domain containing 1)
- SESN2 (sestrin 2)
- SFN (stratifin)
- SFXN5 (sideroflexin 5)
- SLC12A4 (solute carrier family 12 member 4)
- SLC25A45 (solute carrier family 25 member 45)
- SLC4A11 (solute carrier family 4 member 11)
- SRA1 (steroid receptor RNA activator 1)
- SULF2 (sulfatase 2)
- SYNC (syncoilin, intermediate filament protein)
- SYTL1 (synaptotagmin like 1)
- TEAD3 (TEA domain transcription factor 3)
- TLCD1 (TLC domain containing 1)
- TMEM243 (transmembrane protein 243)
- TNFAIP8 (TNF alpha induced protein 8)
- TP53 (tumor protein p53)
- TRAF4 (TNF receptor associated factor 4)
- TRIAP1 (TP53 regulated inhibitor of apoptosis 1)
- TRIP6 (thyroid hormone receptor interactor 6)
- TSKU (tsukushi, small leucine rich proteoglycan)
- TSLIG3C (tRNA splicing ligase complex subunit 3C)
- TSPAN11 (tetraspanin 11)
- TUBB6 (tubulin beta 6 class V)
- UTP3 (UTP3 small subunit processome component)
- VWCE (von Willebrand factor C and EGF domains)
- ZNF219 (zinc finger protein 219)
- ZNF385A (zinc finger protein 385A)

Study: PMC9381113
